Organism: Mus musculus
Source: ChIP-Atlas target genes
Method: ChIP-seq peaks within 1 kb of the transcription start site, averaged over public experiments; at most 1,000 genes are listed

Genes ranked by mean peak score (1000):
H4c11, H4c3, H4c4, Srsf7, H3c6, Eapp, H4c12, H2ax, H4c9, Defb46, Smap2, H4c6, Or8u10, H4f16, Cdkn1a, Vmn2r4, Klhl22, Myf6, Toporsl, H4c8, Rpl3, Atp1b4, H4c18, Kif2b, Rdm1,
Gtf2a1, Nabp1, Stard10, Ttc41, Rsrp1, Fhl1, Or1x2, Calm1, Prodh, H2bc6, Mphosph9, Mtrfr, H4c1, Ctcfl, Mpp7, H3f3b, H1f4, Zfyve9, H1f2, Insig1, Cntnap3, H4c17, Eif4ebp2, Dynlt2a2, Dynlt2a3,
H4c2, Nudt7, Tcte3, Dffb, Slbp, Ermard, Serpina1d, Or5p62, Arrdc2, Ndnf, Tex14, Hsp90aa1, Fam53c, Hspa5, Prdx1, Ermardl1, Pja1, Arid5a, Gabrb2, Gid4, Polr2a, Hnrnpab, Usp15, Stmn1, Nol6,
Zzz3, Caprin2, Arl6ip1, Ermardl2, Poldip3, Errfi1, H3c3, H3c7, Gm6812, Ddit4, Stc2, Marcksl1, Slc9a1, Sde2, Zbtb45, H2bc9, Ddx5, Cep95, Ttc17, Amdhd2, Slc25a4, Kmt5b, Sun1, Sspn, P4ha1,
Rc3h1, Tob1, Ing1, Adora3, H2bc4, H2ac6, Polr3gl, Nufip2, Fus, Srsf2, Mfsd11, Zfp568, Klf10, Relt, Rbm31y, Gm21379, Kcnn2, Csrnp2, Calm2, Mad2l2, H3c2, Eif4g2, Ppp1r3c, Pafah2, Snx5,
Mgme1, Hsp90ab1, H3c15, H3c14, H2ac25, Sfi1, Cirbp, Rad51d, Actb, 2410002F23Rik, Csf2rb2, Slc16a1, H3c11, Tnrc6c, Utp14b, Acsl3, Edc3, H4c14, Cep131, Rps20, H2bc12, H2ac12, H2bc1, H2ac1, H6pd,
Pla2g4a, 4930596D02Rik, H2ac19, H2ac18, Mef2b, Taf13, Oas1d, Impdh2, Pkm, Mat2a, H1f3, Srsf3, Dnajb9, Tmem229a, Draxin, Clcn4, Flacc1, Hif1a, Cdh7, Hnrnpa2b1, Cbx3, Npm1, Ier2, Ubb, Hivep3,
H2bc21, H2ac21, H2ac20, Calr, Sav1, Lypd2, Ifrd1, Cyp2j13, Tmem267, Tex19.1, Nhsl1, Btg2, Or2t45, H3c10, Shisal2b, Sumf2, Gapdh, Rplp0, Taok1, H3c8, Setd5, Znfx1, Or4a47, Cyp2j8, Ppp1r10,
Paip2b, Mrps18b, Tfrc, Hpgds, Gtf2b, Or10al5, Uspl1, Fubp1, Dnajb4, Slc30a3, Smc5, Tubb4b, Spint5, Rps12, Or6c38, Mpl, Prcd, Adpgk, Spop, 1700019A02Rik, Fads2b, H3c13, H2bc18, Ywhag, Paxip1,
Mtss2, Or4b1d, G3bp1, Myh14, Asb2, Twf2, Lsm14a, Plk2, Taf4, Eef2, Ppp1r15a, Plekha4, H2bc24, H2bc23, H2ac24, H2ac23, Zcchc24, H3c4, Grcc10, Rapgef2, Cabyr, Rasgrf1, Eif4a1, Csf2rb, Vps35l,
Uchl1, Ldha, Pex5l, Arl4d, Slc5a4b, Cdyl, Rpl22l1, Cmklr1, Slc38a2, Dmxl1, Cdk12, Hoxd3, Klf2, Or13d1, Zbtb37, Txnip, Or51f23b, Sertad1, Cyp2b9, Or8g2, Defb9, Acly, Ctsl, Ankrd66, Krt40,
Galnt18, Myt1l, Chka, H2ac4, H2bc15, H2ac15, Glul, Reps2, Kiz, Bsg, Eef1a1, Dgat1, Plag1, Sgk1, Slc66a3, H3c1, Ankrd11, Pdlim7, Btg1, Spred1, Rhob, Pik3r6, Pcna, Actl9, Nat10,
Srsf5, Or1m1, Hnrnph1, Taf9b, P4hb, Rps29, Tra2b, Olfm5, Gnptab, Ltf, Lin28a, Vcl, Tmem134, Aip, Nrxn3, Ifi44l, Btbd1, Ier5l, Appl1, Spg11, Or8j3c, Taf1d, Bkgd, Rimbp2, Chmp2a,
Rab27a, Oat, Slc6a6, Rapgef6, Kcnk5, Gls, Or10al7, Bpifb3, Rpl10a, Cpm, Brinp1, Ubac1, Atf2, Wdr77, Slc2a1, Atp5pb, Arl15, Tspan9, Pnrc1, Vstm2a, Lzts2, Tacc2, Polg2, Vegfa, Tsc22d1,
Grem2, Or52b1, Fam216b, Ubc, Atf4, Rpl7a, Med22, Tfap2b, Spindoc, Madd, Ddb1, Sorl1, Zfp57, Hycc1, Ulk2, Rad23a, Ctnnb1, Vmn1r208, Lurap1l, Zfp365, Rcl1, Btc, Asmt, L3mbtl3, Etl4,
Mrc2, Ppia, Kifc5b, Gfpt2, Ccnt1, Slc1a2, Stxbp5l, Nucleolin, Ccl5, Ddx18, Cr2, Odc1, Gadd45a, H2bc13, H2ac13, Prkd2, Or52m2, Rims3, Phf24, Klf7, Gtf3c6, Casr, H2bc11, H2ac11, Selenof,
Hs2st1, Abcc9, Tmem161a, Rgs17, Psmb2, Noc4l, Ddx51, Smgc, Skp1, Msh4, Hspa8, Ca5b, Wsb1, Oas1e, Sephs2, H2bc8, H2ac8, Klf6, Trim59, Ralgapa2, Or10g3b, Gtf3a, Fgf1, Zfp963, Fcer2a,
Rps2, Qrfpr, Sdc4, Or5d41, Jund, Tmem52b, Hectd4, Cacnb4, Rpl12, Med21, Lrsam1, Mcl1, Aldoa, Pkp2, Mgarp, Hmgb1, Wdr45b, Sema3a, Igsf10, Ubxn6, Tet3, Hdgfl2, Rpl5, Aasdh, Urgcp,
Kat6a, 1700016H13Rik, Synpr, Rcn2, H2bc3, Or10d5j, Rp9, Tubgcp5, Sphk2, Rpl18, Pabpc1, Gm34593, Sqstm1, Itprid1, Nlgn3, Celf4, Mrtfa, Hinfp, H1f5, Spart, Mideas, Slc25a28, Mas1, Agbl5, Ier3,
Ywhaq, H2bc22, H2ac22, Paip2, Dhx9, Dnaja1, Lmod1, Lmln, Ppp1r8, Sit1, Nxf1, Dynll1, Ddx3x, Camsap3, Uqcc2, Or52n5, Peli1, Mpzl1, Efr3b, Ccdc81, Tmem179b, Appbp2, Rhox2d, Gadd45b, Psmd5,
Dlc1, Arih1, Pgrmc1, Paip1, Rnf150, Snip1, Ttll6, Sptan1, Sgf29, Cct8, Topors, Tzmp1, Slc22a8, Baiap2, A4galt, Hexim1, Bzw1, Ftl1, Slc1a5, Ube2s, Smim31, Prkx, Klre1, Ifnar2, H2bc14,
Cacybp, Pkd1, BC005537, Wnt5b, Uri1, Tmem18, Tmpo, Cited2, Gcnt1, Rbm14, Mrpl4, Gm21992, Slc25a16, Fscn1, Dlgap3, Nfkbia, Clcc1, Nup93, Hsp90b1, Snrpc, Mthfd2, Isl1, Dhx37, Rttn, Ptma,
Slc20a1, Ccdc88a, Cacng3, Rack1, Trrap, Mindy4, H2az1, Golga1, Fth1, Kdm5b, Mlip, Rps3a1, Selenot, Klhdc7a, Gadd45g, Zfp36l1, Slc18a1, Prdx3, Cd2ap, Atp6v1b2, Asph, Tsg101, Pramel50, Pramel37, Plxna4,
Diablo, Ampd1, Add3, Tmem147, Gon4l, Aadacl2fm2, Smco3, Ms4a3, Mest, Gm5111, Guk1, Bsnd, Smg5, Por, Map2k2, Ccng1, Sec62, Mrpl12, Zfand5, Six4, Mlph, Gtf2h3, Eif2b1, Btbd10, Apoc2,
Stx12, Mob1b, Fam171b, Hibadh, Dnajc11, Topbp1, Rpl37a, Atp1a1, Smarca5, H2ac10, Glce, Ep400, Actn4, Rraga, Spg21, Dpp6, Snapc5, Pabpc4, Zfp667, Pitrm1, Mtrr, Fastkd3, Mrpl28, Btaf1, B3galt4,
Prr5l, Greb1, Ccdc85a, Amd2, Amd1, Msh2, Taf4b, Mknk2, Adra2b, Cep85, Gorasp2, Ampd3, Hmgn1, Sowahc, Slc12a9, Sgms2, Septin10, Ankfy1, Pafah1b2, Ptpa, Nup153, Crat, Det1, Upk1b, Drg1,
Tcf4, Rbm39, Dck, Kansl2, Rps24, Prrg1, Nptx2, Abraxas1, Nprl3, Eci1, Mrps33, Orc5, Jpt1, Cd300e, Aplp2, Akap17b, Nlrc4, Ing3, Cd36, Hes6, Dnali1, Sod1, Nkain2, Tmsb10, Rsl24d1,
Rps28, Ndufa7, Ube2t, Ssna1, Or13n4, Ipp, Cops8, Anapc2, Scamp3, Rps3, Napepld, Rps13, Rgs9bp, Ankrd27, Denr, Slc22a1, Zhx2, Dtd2, Prdm14, Tmed9, Mapk14, Sec61a2, Wnt10a, Tubb2b, Gm4988,
Cks2, Ccdc179, Upf3a, Styxl1, Ssbp1, Mdh2, Dnmt1, Rpusd4, Sir2l1, Cav1, Dynlt1b, Tmco1, Ppfia2, Pcmtd1, Hk1, Gtf2a2, Dbr1, Atp5mc1, Ak5, Tnnt2, Serpina9, Pik3r3, Pdlim5, Tuba4a, Snrpg,
Robo2, Pik3cd, Mif, Pdrg1, Brd10, Dnajb1, Usp53, Tfcp2l1, Il5ra, Slc5a3, Or51e1, Mrps6, Acmsd, Serac1, Gtf2h5, Eif5, Cog6, Ccdc62, Alyreffm9, Alyreffm4, Ccdc107, Ghr, Adamts7, Retsat, Elmod3,
Dgat2, Bckdhb, Serinc1, Zfp207, Ppil4, Saxo6, Kifc1, Mrpl15, Adamts12, Rpl13, Khdc4, Rfwd3, Wnt8b, Cox5a, Dusp1, Cltc, Tshz2, Nrip3, Or10ab4, Or2ak5, Canx, Anapc10, Abce1, Ppm1g, Ist1,
H2bc7, H2ac7, Nudt1, Calu, Tfdp1, Tdp2, Septin2, Hdlbp, Acot13, Tbc1d20, Psmd8, Ndel1, Mob1a, Bclaf1, Ugdh, Dusp10, 1700056E22Rik, Sae1, Sac3d1, Oit3, Tubb6, Cep295, Arl9, Yeats4, Cpne6,
Birc2, Fbxw2, Eif3j2, Eif3j1, 4921524J17Rik, Thoc1, Syt7, Gpr19, Dstn, Ankrd55, Rps26, Pdgfrl, Mylip, Mid2, Map2k6, Psen1, Cfl1, Fasn, Rabif, Nf2, Nasp, Lsamp, Lrrc55, Atp6v0c, Pdia3,
Itfg2, Hap1, Ggct, Catsper2, Stxbp4, Cox11, Hmox1, Garin1b, Esyt2, Carhsp1, Rps23, Kdm3a, Gng7, Gm35185, Angptl4, Sesn2, Rce1, Nop58, Mrps35, Phaf1, Azin1, Uba2, Trap1, Or2t43, Nop14,
Nipa2, Mrpl9, Grk4, Glo1, Cyfip2, Cyp26a1, Cfap97, Spice1, Scfd1, Rbm43, Inpp4b, Garem1, Laptm4a, Ddx11, Rps5, Rplp1, Matcap2, Tor1aip2, Nrtn, Nectin4, Arhgap9, Trim23, Trappc13, Swap70, Shld3,
Emc7, Snx11, Ints13, Fgfr1op2, Ngef, Crebzf, Vdac3, Rab15, Or4d1, Oga, Htr5b, Tex13a, Rtn4, Fkbp1a, Cadm1, Tpr, Odr4, Sema6a, Net1, Washc4, Helt, Ube2d3, Plcb4, Ing2, Atp1b3,
Opn3, Map2k1, Wdr47, Tti2, Rmi1, Hnrnpk, Gabrb1, Zdhhc3, Nle1, Fam117a, Exosc7, Ttc3, Pigp, Sack1d, Rbm38, Insig2, Cdc42bpb, Nudt2, Kif24, F11r, Edc4, Cycs, Ticrr, Ppp1r2, Igsf21,
H2-K1, Faf1, Tas2r120, Fbxw11, Cdkn2aip, Capn3, Timeless, Gucy1a1, Cbx7, Anln, Tecr, Oaz1, Spink5, Pon1, Lelp1, Gpx4, Ermp1, Sdha, Rfx3, Lrfn5, Grm1, Ddhd2, Ccdc127, Atp1b2, Uvrag,
Nup133, Ncoa5, Gspt1, Slc4a10, Pradc1, Phf7, Cct7, Bap1, Usp47, Trim28, Tfpi, Kansl1, Irs2, Exo5, Ammecr1l, Dpy19l4, Sf3b1, Bnip3, Atad3a, Tpx2, Pafah1b1, Mpv17, Vamp9, Tmem68, Tgs1,
Clk4, BC049762, Cdc42, Zdhhc13, Themis2, Alyreffm8, Alyreffm7, Alyreffm6, Ube2a, Tmem54, Prpf3, Otof, Katna1, Eps15l1, Dapk3, Ap1s3, Ints6, Avl9, Ranbp6, Plce1, Matr3, Lhfpl1, Tamalin, Ccn2, Add1

Factor: Fgfr1 (fibroblast growth factor receptor 1)
